Triolein
Homo sapiens, DSigDB

Evidence: text mining of abstracts

Genes named with it (6):
- CSH1 (chorionic somatomammotropin hormone 1): PMID 20024663, 20507119, 20653972, 20627120, 22878387, 21572650
- HSD11B1 (hydroxysteroid 11-beta dehydrogenase 1): PMID 21767487, 23947006, 20437207, 22211015, 21114327
- INS (insulin): PMID 21902221, 21586170, 22624461, 22977275, 24667753, 22834149
- LINC01194 (long independently transcribed non-coding RNA 1194): PMID 20658669, 23822821, 23756564, 24912990, 23682348, 20298902
- LPL (lipoprotein lipase): PMID 22363653, 23386706, 22977275, 22923472, 20354346, 22211015
- PHETA1 (PH domain containing endocytic trafficking adaptor 1): PMID 20403605, 20103977, 24755261, 20716486, 20972356, 22383391
